Factor: Fev (FEV transcription factor, ETS family member)
Species: Mus musculus
Database: ChIP-Atlas target genes
Method: ChIP-seq peaks within 1 kb of the transcription start site, averaged over public experiments; at most 1,000 genes are listed

Genes ranked by mean peak score (1000):
Pigm, Pomp, Rpl32, Nsun5, Ino80c, Dynlt2a2, Dynlt2a3, Tcte3, Pak1ip1, Ermardl1, Gm2237, Hjurp, A730008H23Rik, Pramel12, Ermard, Ermardl2, Trmt6, Mcm8, Ifnar1, Ippk, Dohh, Rchy1, Rsph3a, Klhl18, Kif9,
Fkbp1a, Nr1h2, Pofut2, Mtmr14, Hemk2, Vta1, Spata17, Gpatch2, Cops7a, Ccdc9, Fgf10, Slc15a4, Hspe1, Hspd1, Ublcp1, Llph, BC003965, Pex2, Acbd5, Dync2i2, Lsm4, Arpc2, Wrap53, Trp53, Pi4k2a,
Sfi1, C5ar2, Ctnnd1, Tafa1, Pih1d2, Nkapd1, Kdm5a, Rps27rt, Rab13, Exoc1, Zswim3, Acot8, Mocs3, Dpm1, Exoc3, Scamp4, Adat3, Ccar2, Nfx1, Zfp97, Tut7, Sfswap, Nol10, Gm38396, Sirt7,
Rps14, Dbnl, Per2, Rps19, Fbxo22, Lsg1, Zfp335, Ap1m1, Fam32a, Eif2s1, Atp6v1d, Gm3752, Cep41, Gale, Zfp943, Zfp942, Dnai4, Mier1, Endov, Pgap3, Cct5, Atpsckmt, Ubac2, Nubp1, Wdr27,
1600012H06Rik, Gm3739, Tstd2, Ncbp1, Stk11ip, Senp1, Pfkm, Pierce2, Ccpg1, Nip7, Cog8, Acap2, Gle1, Myl12a, Mettl6, Eaf1, Steep1, Ccni, 2010109A12Rik, Tex10, Unc50, Coa5, Med7, Acin1, 1700123O20Rik,
Sowahc, Septin10, Rexo5, Eri2, Aggf1, Prkag1, Mlycd, Yipf4, Myh6, Atp13a1, Ngrn, Rps26, Sart3, Iscu, Nudt5, Cdc123, Zfp623, Sft2d1, Zfp994, Mon1b, Tepsin, Ndufaf8, Dusp6, Mcts2, Skic2,
Nelfe, Trmt112, Prdx5, Riok1, Cage1, Synpo2l, Git2, Ing4, Usf1, Zfp944, Zfp758, Med10, Taf12, Kat5, Asb6, Rer1, Morn1, Lig4, Arpc3, Mogs, Mpzl3, Serpini1, Pdcd10, Prpf19, Lonp2,
Gosr2, Zbtb9, Fbxw2, Rad1, Brix1, Zfp113, Chmp5, Bag1, Rplp1, Txnl4b, Dhx38, Bnip2, Fbxl17, Itpa, Tada3, Arpc4, Timmdc1, Arih2, Zfp658, Lamtor3, Rexo1, Tbck, Aimp1, Ube3c, Exosc10,
Rps23rg1, Pik3r2, Ulk4, 2810021J22Rik, Ghrh, Gas2, Fancf, Nop53, Mfsd8, Yrdc, 1110065P20Rik, Smg9, Zfp865, Tprg1l, Thg1l, Zfp787, Usp8, Zfp407, Snrpe, Psmd12, Caprin2, Mrpl52, Gpatch2l, Psma6, Cfap410,
Scand1, Cnbd2, Noc3l, Zfp512, Snrpb2, Serinc5, Nol8, Cenpp, Cacybp, Dpf3, Rpl37, Pias2, Nol12, Lsm5, Shoc2, Bbip1, Usp4, Tmem128, Ift88, Cep63, Anapc13, Zfp668, Zfp646, Fubp3, Arpc5l,
Hnrnpf, Cox8a, Thoc5, Ddx46, Gm3667, Arfip1, Slc35a1, Hif1an, Rnaseh2b, Atg12, Ap3s1, Snrnp27, Pigf, Cript, Wdr89, Fdxr, Ercc3, Cltc, Ppid, Cenph, Zkscan6, Rmnd1, Dcph1, Aaas, Ssbp1,
Hspa4, Edc3, Dusp19, Bcl7b, Gm3636, Eif1ad, Banf1, Zfp622, Rpl27, Prr3, Gnl1, Adrm1, Exosc3, Oxnad1, Dph3, Ppan, Abhd18, Rpf2, Gm3005, Pik3ip1, Ncstn, Copa, Gnai3, Cdk7, Ybey,
Mcm3ap, Top3b, Odf4, Ska3, Mrpl57, Mterf1a, Ovca2, Tcf3, Isy1, Bcl2l1, Retreg1, Ppp1r11, Pdrg1, Noazfp, Itfg2, Actl6a, Katna1, Uros, Ndufa9, Bccip, Ebna1bp2, Cfap57, Snrpb, Cap1, Taf1a,
Sec31a, Elac2, Zfp719, Rab11a, Vps52, Rps18, Hlcs, Gm3411, Gtpbp4, Chchd5, Atg16l1, Tprkb, Nat8f1, Tm7sf3, Cfap20, Cyp2d22, Klhdc8b, Ccdc71, Wasl, Grpel2, Ppp1r35, Ube2j2, Sdhaf3, Cnot10, Snu13,
Mtmr9, Iba57, Morc3, Slc25a46, Rab24, Prelid1, Pdcd11, Atp5mk, Srpra, Foxred1, Mettl23, Tomt, Lamtor1, Zfp426, Setdb1, Cct2, Rusc2, Phf5a, Aco2, Fbxl13, Armc10, Bag6, Calm3, Map1s, Farsa,
Med25, Rapgef6, Qpct, Rpsa, Sbno2, Ccdc97, Ift70b, Rfesd, Prkab1, Wdr37, Rbm45, Rpl34-ps1, Rpl34, Ppih, Rraga, Eif1ad8, Pik3ca, Zfp408, Palb2, Mcl1, Dctn5, Zfp568, Urm1, Surf6, Lrtm3,
Asb1, Insig2, Smg7, Ric8a, Bet1l, Wdr11, Selenok, Phf23, Exoc5, Ap5m1, Rrn3, Sorcs2, Myl12b, Dnajc1, Nbn, Appl2, Snrpc, Rpl26, Hmgxb3, Dab2ip, Rps7, Zfp105, Traf7, Med30, Gm10406,
Mettl25, Ccdc59, Chordc1, Lsm2, 4833420G17Rik, Mterf1b, Napg, Arhgef7, Vps4b, Rubcn, Ppp4c, Kti12, Lyset, Moap1, Sirt6, Ankrd24, Mff, Mettl3, Sco1, Adprm, Prepl, Camkmt, Rac1, Klhdc2, Zfp81,
Tsg101, Rbsn, Prpf38a, Orc1, Psme4, Uqcrh, Lrrc41, Bloc1s2, Smim7, Fahd2a, R3hcc1l, Srp19, Ltv1, Daxx, Ssh1, Tatdn1, Ndufb9, Lsm1, Bag4, Nsun3, Gm51425, Trappc6b, Samd3, 4930453N24Rik, Dtymk,
Dhx36, Tmem138, Cyb561a3, Anapc11, Alyref, Shprh, Ubl7, Nme1, Ttc14, Tmem234, Eif3i, Crem, Szt2, Med8, Srfbp1, 0610030E20Rik, Mak16, Lyrm2, Rsph3b, Sp2, Ndufaf7, Cebpz, Tmem126a, Gabpb2, Usp38,
Klhl20, Ddx18, Sf3b2, Pdcd2, Atp6v1e1, Ercc6l2, Stx5a, Ap4e1, Tex54, Zcchc9, Ltn1, Ppp6c, Usp19, Ndufb3, Hycc2, Zfp518a, Med18, Ercc1, Eif3g, Cwc22, Snrpd1, Nsrp1, Lmbrd1, Kctd2, Atp5pd,
Eif5a2, Eif4a3, Rbks, Babam2, Snrnp200, 1810024B03Rik, Tdp1, Efcab11, Cherp, Natd1, Sec61a1, Rars1, Dpm2, Ccnt1, Rab18, Gar1, Tmem161b, Gtf2a1, Dapk3, Rhbdd1, Ints12, Gstcd, Tfam, Dpp8, Supt16,
Cstf3, Umad1, Rpf1, Rpa3, Zfp384, Pgs1, Mcm3, Prdx1, Caap1, Tfip11, Elof1, Tmem258, Psmc3ip, Fen1, Bin3, Taf7, Wdr5, Pggt1b, P4hb, Med11, 2310011J03Rik, Zdhhc7, Commd6, 1700010I14Rik, Riok3,
Cul7, Tyk2, Zranb2, Rpia, Gm5165, Zpr1, Lman2, Tbce, Eea1, Polr2m, Slc25a11, Rnf167, Epn1, Supt6, Sdf2, Zfp960, D030056L22Rik, Stk4, Nudcd3, Rgp1, Gba2, Mis18bp1, Qng1, Eif3m, Saxo2,
Efl1, Clptm1l, Ncdn, AU040320, Fbxw26, Sys1, Tsr3, Gnptg, Arf1, Virma, Tbrg1, Fbxo47, Mtpn, Crnkl1, Cfap61, Pars2, Mtif2, Shc1, Rad51, Polr3b, Cks1b, Itgb1, Uba5, Cdk5rap3, Acad11,
Ttf1, Stk16, Stam2, Glb1l, Pigt, Rrp9, Parp3, 2410002F23Rik, Sp3, Kctd5, Chmp3, Dnajc10, Diaph3, Ndufv1, Surf2, Surf1, Cybc1, Zbtb45, Ankrd11, Stpg2, Rnpc3, Scnm1, Lysmd1, Frg1, Ptdss1,
Mterf3, Or9g19, Ddx47, Rnf4, Paip2, Mmut, Cenpq, Tmem60, Phtf2, Slx1b, Bola2, Cenpu, Sptlc2, Mapk1ip1l, Psen1, Ctu1, Ssr2, Ddx27, Cdc45, Mrpl10, Lrrc46, Vmp1, Ptrh2, Ago3, Pigbos1,
Pigb, Uqcrq, Cmpk1, Thumpd3, Polg, Rpl36al, Mgat2, Slc25a38, Pdss1, Fam110a, Naa38, Cyb5d1, Shq1, Vamp3, Pus3, Ddx25, Zc3h18, Msantd2, Tmem260, Mrpl20, Ndufs1, Lrrc8a, Eef1b2, Trim39, Sf3b6,
Mrps34, Eme2, Ubl5, Slc35b3, Fbxl12, Puf60, Mtmr2, Zfp26, Mtx2, Isca1, Zscan25, Sdad1, Prdm15, Itgb1bp1, Cpsf3, Amz2, Flad1, Josd2, BC031181, Snx11, Kat8, Serp1, Eif2a, Hinfp, Ubr1,
Uhmk1, Nme7, Elp6, Blzf1, Lrrc51, Nras, Sde2, Trappc9, Tmem208, Fbxl9, Trappc6a, Bloc1s3, Ep400, Zpbp, Nt5c3, Tmem230, Hnrnpa2b1, Cbx3, Dnttip1, Yipf3, Polr1c, Ifnk, Zfp715, Zfp959, Vps13b,
Trappc1, Cntrob, Atf4, Ttpal, Kbtbd2, Zc3h15, Thap7, Dele1, Ncbp2, Ncbp2as2, Wdr3, Nfkbil1, Atp6v1g2, Prdm9, Selenos, Nifk, Cdk11b, Fancd2, Emc3, Zfp980, Gnl2, Fev, Ist1, Trim11, Tbpl1,
Zwilch, Rpl4, Cstf1, Aurka, Spty2d1, Tpt1, Scrib, Slc25a32, Phkb, Itfg1, Dcaf13, Ttc32, Lamtor4, Klf2, Hps5, Gtf2h1, Vps11, Slx9, Fbxw16, Csnk2a1, Zfp687, Ergic3, 6430550D23Rik, Setd4, Psmg1,
Dnajb1, Coro1b, Tor1b, Serpinb6a, Ripk1, Tmem68, Tgs1, Pcgf1, Dlat, Zfp558, Cog7, Erlin2, Kif3b, Tgfbrap1, AI597479, Naa50, Atp6v1a, Tspyl1, Tasp1, Gm27021, Emc8, Cox4i1, Sec13, Trim69, Xrcc4,
Tmem167, Tm9sf2, Gpank1, Csnk2b, Sirt3, Psmd13, Mtfr1l, Drosha, 6030458C11Rik, Mon2, Bbs4, Sra1, Fam120b, Cdc34, Mrps35, Tbrg4, Hacd2, Gm6712, Pcyt1a, Trnt1, Gspt1, Zcwpw2, Azi2, Atp7a, Myom3,
Gm3488, Xab2, Tnpo3, Pet100, Nt5dc1, Ufm1, Spata33, Kctd14, Chmp1a, Vps37c, Rab5if, Prrg2, Nosip, Uba6, Mkrn3, Ccdc181, Eif3e, Syf2, Scyl3, Aurkaip1, Ankrd13c, Gtf3c4, Ddx31, Mettl21a, Glmp,
Ap1b1, Psmd8, Prkci, Mtbp, Mrpl13, Spg11, Slc35h1, Selenoo, Gtf3c1, Katnip, Ndufs2, Fbxo8, Cep44, Eif2ak3, Sec24c, Sumo1, Txnl1, Tpp2, Armc9, Acyp1, Pole4, Tssc4, Srsf5, Ints13, Fgfr1op2,
Tsr1, Sgsm2, Hspa14, Dguok, Cdnf, Smim8, Sugct, Mplkip, Vps25, Yipf1, Nup58, Cstf2t, Smarcd1, Ido2, Micos13, Faf2, Tedc2, Ptcd2, Mrps27, Bmp2k, Eapp, Dcun1d5, Ppip5k2, Nedd1, Gin1,
Prkacb, Vipas39, Ahsa1, Cep164, Akap10, Ilrun, Btf3, Tgif2, Rfc3, Spopl, Zkscan5, Hat1, Ddx19b, Slc61a1, Rabgef1, Dot1l, Dhps, Eif3c, Grcc10, Tmem185b, Calca, Ddx20, Ythdf3, Rps3a1, Ubxn6,
Tomm6, Rpl6, Srebf1, Sart1, Zfp119a, Psme3, Snip1, Dnali1, Med17, Pfn1, Mospd3, Melk, Zfp560, Sf3b1, Kif22, Ap2a1, Zkscan8, Tut1, Zfp84, Plaa, Mad2l1, Cttn, Nopchap1, Ube2f, Sec24a,
Utp11, Nucb1, Elob, Mtf1, Yipf2, Timm29, Pde12, Pex12, Nvl, Naxd, Ptpn2, Nprl2, Exoc2, Cyb561d2, Tmem109, Vti1b, Rspry1, Psme3ip1, Tomm5, Mkx, Ikbkg, Gmcl1, G6pdx, Trp53rkb, Creld2
